Disease: Vertigo
Species: Homo sapiens
Database: Rat Genome Database disease ontology annotations
Description: An illusion of movement, either of the external world revolving around the individual or of the individual revolving in space. Vertigo may be associated with disorders of the inner ear (EAR, INNER); VESTIBULAR NERVE; BRAINSTEM; or CEREBRAL CORTEX. Lesions in the TEMPORAL LOBE and PARIETAL LOBE may be associated with FOCAL SEIZURES that may feature vertigo as an ictal manifestation. (From Adams et al., Principles of Neurology, 6th ed, pp300-1)
Identifier: DOID:9007736
Synonyms: Constant Vertigo; Essential Vertigo; Intermittant Vertigo; Paroxysmal Vertigo; Positional Vertigo; Spinning Sensation
Parent terms: is a vestibular disease; is a Neurologic Manifestations
Child terms with annotated genes: peripheral vertigo (51)
Evidence codes: IAGP association of genotype and phenotype

Genes annotated directly (143):
- STRC (stereocilin): IAGP from ClinVar PMID:24033266
- RYR1 (ryanodine receptor 1): IAGP from ClinVar PMID:25741868
- DSP (desmoplakin): IAGP from ClinVar PMID:25741868
- NEB (nebulin): IAGP from ClinVar PMID:25205138
- COL11A2 (collagen type XI alpha 2 chain): IAGP from ClinVar PMID:28492532
- NOTCH1 (notch receptor 1): IAGP from ClinVar PMID:18593716; IAGP from ClinVar PMID:28492532
- GARS1 (glycyl-tRNA synthetase 1): IAGP from ClinVar PMID:28492532
- MT-ATP6 (mitochondrially encoded ATP synthase 6): IAGP from ClinVar; IAGP from ClinVar PMID:25741868
- ATP2A1 (ATPase sarcoplasmic/endoplasmic reticulum Ca2+ transporting 1): IAGP from ClinVar PMID:28492532
- MPI (mannose phosphate isomerase): IAGP from ClinVar PMID:28492532
- CARD11 (caspase recruitment domain family member 11): IAGP from ClinVar PMID:28492532
- COL4A1 (collagen type IV alpha 1 chain): IAGP from ClinVar PMID:17078022
- TLK2 (tousled like kinase 2): IAGP from ClinVar PMID:28492532
- MYO7A (myosin VIIA): IAGP from ClinVar PMID:18181211; IAGP from ClinVar PMID:20146813; IAGP from ClinVar PMID:24033266; 1 more
- DNAJB6 (DnaJ heat shock protein family (Hsp40) member B6): IAGP from ClinVar PMID:25741868
- BRIP1 (BRCA1 interacting DNA helicase 1): IAGP from ClinVar PMID:16280053
- FBN1 (fibrillin 1): IAGP from ClinVar PMID:25741868; IAGP from ClinVar PMID:28492532
- OTOG (otogelin): IAGP from ClinVar PMID:25741868
- MRTFA (myocardin related transcription factor A): IAGP from ClinVar PMID:28492532
- SCN2A (sodium voltage-gated channel alpha subunit 2): IAGP from ClinVar PMID:12037327; IAGP from ClinVar PMID:25741868
- ETFDH (electron transfer flavoprotein dehydrogenase): IAGP from ClinVar PMID:16510302
- RFXANK (regulatory factor X associated ankyrin containing protein): IAGP from ClinVar PMID:28492532
- LTBP2 (latent transforming growth factor beta binding protein 2): IAGP from ClinVar PMID:28492532
- CDH1 (cadherin 1): IAGP from ClinVar PMID:25741868
- CHRNB2 (cholinergic receptor nicotinic beta 2 subunit): IAGP from ClinVar PMID:26467025
- CARS2 (cysteinyl-tRNA synthetase 2, mitochondrial): IAGP from ClinVar PMID:28492532
- TGFBR2 (transforming growth factor beta receptor 2): IAGP from ClinVar PMID:25741868
- SLC2A10 (solute carrier family 2 member 10): IAGP from ClinVar PMID:17935213
- BICD2 (BICD cargo adaptor 2): IAGP from ClinVar PMID:28492532
- NOTCH3 (notch receptor 3): IAGP from ClinVar PMID:25741868
- HEXB (hexosaminidase subunit beta): IAGP from ClinVar PMID:28492532
- SCNN1G (sodium channel epithelial 1 subunit gamma): IAGP from ClinVar PMID:12473862
- CFTR (CF transmembrane conductance regulator): IAGP from ClinVar PMID:11186891
- SLC6A1 (solute carrier family 6 member 1): IAGP from ClinVar PMID:22495306
- RYR3 (ryanodine receptor 3): IAGP from ClinVar PMID:28492532
- SIAE (sialic acid acetylesterase): IAGP from ClinVar PMID:17576681
- ADAMTS2 (ADAM metallopeptidase with thrombospondin type 1 motif 2): IAGP from ClinVar PMID:28492532
- LIG4 (DNA ligase 4): IAGP from ClinVar PMID:28492532
- CUBN (cubilin): IAGP from ClinVar PMID:25741868
- CSGALNACT1 (chondroitin sulfate N-acetylgalactosaminyltransferase 1): IAGP from ClinVar PMID:28492532
- DNAH1 (dynein axonemal heavy chain 1): IAGP from ClinVar PMID:25741868
- SCN10A (sodium voltage-gated channel alpha subunit 10): IAGP from ClinVar PMID:28492532
- STAT1 (signal transducer and activator of transcription 1): IAGP from ClinVar PMID:28492532
- RYR2 (ryanodine receptor 2): IAGP from ClinVar PMID:23861362
- ANK2 (ankyrin 2): IAGP from ClinVar; IAGP from ClinVar PMID:23861362
- RABGAP1 (RAB GTPase activating protein 1): IAGP from ClinVar PMID:25741868
- YARS2 (tyrosyl-tRNA synthetase 2): IAGP from ClinVar PMID:25741868
- PRKAR1A (protein kinase cAMP-dependent type I regulatory subunit alpha): IAGP from ClinVar PMID:25741868
- SLC39A13 (solute carrier family 39 member 13): IAGP from ClinVar PMID:28492532
- SLC6A8 (solute carrier family 6 member 8): IAGP from ClinVar PMID:25741868
- CHRNA3 (cholinergic receptor nicotinic alpha 3 subunit): IAGP from ClinVar PMID:25741868
- CPS1 (carbamoyl-phosphate synthase 1): IAGP from ClinVar PMID:21120950
- MT-CO1 (mitochondrially encoded cytochrome c oxidase I): IAGP from ClinVar PMID:15647368
- CHAT (choline O-acetyltransferase): IAGP from ClinVar PMID:28492532
- AFG3L2 (AFG3 like matrix AAA peptidase subunit 2): IAGP from ClinVar PMID:20725928
- BRCA2 (BRCA2 DNA repair associated): IAGP from ClinVar PMID:10882858; IAGP from ClinVar PMID:11927503; IAGP from ClinVar PMID:25266736
- NPR2 (natriuretic peptide receptor 2): IAGP from ClinVar PMID:28492532
- PCNT (pericentrin): IAGP from ClinVar PMID:28492532
- BARD1 (BRCA1 associated RING domain 1): IAGP from ClinVar PMID:24033266
- AIRE (autoimmune regulator): IAGP from ClinVar PMID:18682433
- TNFRSF13B (TNF receptor superfamily member 13B): IAGP from ClinVar PMID:16007086
- CDK5RAP2 (CDK5 regulatory subunit associated protein 2): IAGP from ClinVar PMID:27391121
- ALMS1 (ALMS1 centrosome and basal body associated protein): IAGP from ClinVar PMID:28492532
- PEPD (peptidase D): IAGP from ClinVar PMID:12384772
- PRDM16 (PR/SET domain 16): IAGP from ClinVar PMID:24033266
- LZTS1 (leucine zipper tumor suppressor 1): IAGP from ClinVar PMID:28492532
- NLRP3 (NLR family pyrin domain containing 3): IAGP from ClinVar PMID:11687797
- SLC2A1 (solute carrier family 2 member 1): IAGP from ClinVar PMID:25741868
- COL17A1 (collagen type XVII alpha 1 chain): IAGP from ClinVar PMID:16199547
- MYLK (myosin light chain kinase): IAGP from ClinVar PMID:25741868
- SPG7 (SPG7 matrix AAA peptidase subunit, paraplegin): IAGP from ClinVar PMID:16534102; IAGP from ClinVar PMID:21623769; IAGP from ClinVar PMID:25741868
- MEFV (MEFV innate immunity regulator, pyrin): IAGP from ClinVar PMID:10090880
- NOD2 (nucleotide binding oligomerization domain containing 2): IAGP from ClinVar PMID:11385576
- COL5A1 (collagen type V alpha 1 chain): IAGP from ClinVar; IAGP from ClinVar PMID:19344236; IAGP from ClinVar PMID:25741868; 1 more
- POLG (DNA polymerase gamma, catalytic subunit): IAGP from ClinVar PMID:11431686; IAGP from ClinVar PMID:12210792; IAGP from ClinVar PMID:28492532
- AXIN2 (axin 2): IAGP from ClinVar PMID:21472303; IAGP from ClinVar PMID:24033266
- SPATA7 (spermatogenesis associated 7): IAGP from ClinVar PMID:25741868
- SCN8A (sodium voltage-gated channel alpha subunit 8): IAGP from ClinVar PMID:25741868
- SCN11A (sodium voltage-gated channel alpha subunit 11): IAGP from ClinVar PMID:28492532
- DENND2B (DENN domain containing 2B): IAGP from ClinVar PMID:25741868
- ASS1 (argininosuccinate synthase 1): IAGP from ClinVar PMID:11941481
- SCN5A (sodium voltage-gated channel alpha subunit 5): IAGP from ClinVar PMID:11535573
- GNAS (GNAS complex locus): IAGP from ClinVar PMID:11784876
- CR2 (complement C3d receptor 2): IAGP from ClinVar PMID:28492532
- OPA3 (outer mitochondrial membrane lipid metabolism regulator OPA3): IAGP from ClinVar PMID:25741868
- BMPR1A (bone morphogenetic protein receptor type 1A): IAGP from ClinVar PMID:25741868
- BLM (BLM RecQ like helicase): IAGP from ClinVar PMID:25741868
- RINT1 (RAD50 interactor 1): IAGP from ClinVar PMID:25741868
- NTRK1 (neurotrophic receptor tyrosine kinase 1): IAGP from ClinVar PMID:25741868
- DNMT1 (DNA methyltransferase 1): IAGP from ClinVar PMID:28492532
- HCN4 (hyperpolarization activated cyclic nucleotide gated potassium channel 4): IAGP from ClinVar PMID:25741868
- MRPL44 (mitochondrial ribosomal protein L44): IAGP from ClinVar PMID:28492532
- TRPV4 (transient receptor potential cation channel subfamily V member 4): IAGP from ClinVar PMID:15152081
- MT-TA (mitochondrially encoded tRNA alanine): IAGP from ClinVar PMID:16476954; IAGP from ClinVar PMID:31965079
- FBN2 (fibrillin 2): IAGP from ClinVar PMID:24033266; IAGP from ClinVar PMID:28492532
- COL12A1 (collagen type XII alpha 1 chain): IAGP from ClinVar PMID:25741868; IAGP from ClinVar PMID:28492532
- ZSWIM6 (zinc finger SWIM-type containing 6): IAGP from ClinVar PMID:28492532
- MED12 (mediator complex subunit 12): IAGP from ClinVar PMID:28492532
- LRSAM1 (leucine rich repeat and sterile alpha motif containing 1): IAGP from ClinVar PMID:25741868
- DIAPH1 (diaphanous related formin 1): IAGP from ClinVar PMID:28492532
- COL3A1 (collagen type III alpha 1 chain): IAGP from ClinVar PMID:25741868
- ALDH18A1 (aldehyde dehydrogenase 18 family member A1): IAGP from ClinVar PMID:28492532
- BRAF (B-Raf proto-oncogene, serine/threonine kinase): IAGP from ClinVar PMID:17704260; IAGP from ClinVar PMID:25741868
- MT-ND6 (mitochondrially encoded NADH dehydrogenase 6): IAGP from ClinVar PMID:25741868
- GUCY2D (guanylate cyclase 2D, retinal): IAGP from ClinVar PMID:10951519
- PFKM (phosphofructokinase, muscle): IAGP from ClinVar PMID:25741868
- SQSTM1 (sequestosome 1): IAGP from ClinVar PMID:17188686
- MPO (myeloperoxidase): IAGP from ClinVar PMID:15108282
- DOCK8 (dedicator of cytokinesis 8): IAGP from ClinVar PMID:28492532
- POMT2 (protein O-mannosyltransferase 2): IAGP from ClinVar PMID:28492532
- DMD (dystrophin): IAGP from ClinVar PMID:28492532
- TBK1 (TANK binding kinase 1): IAGP from ClinVar PMID:25700176
- SACS (sacsin molecular chaperone): IAGP from ClinVar PMID:19779133
- FLNA (filamin A): IAGP from ClinVar PMID:25741868
- ENO3 (enolase 3): IAGP from ClinVar PMID:25741868
- C19orf12 (chromosome 19 open reading frame 12): IAGP from ClinVar PMID:25741868
- ACADM (acyl-CoA dehydrogenase medium chain): IAGP from ClinVar PMID:11346377
- NADK2 (NAD kinase 2, mitochondrial): IAGP from ClinVar PMID:28492532
- SPOP (speckle type BTB/POZ protein): IAGP from ClinVar PMID:25741868
- COASY (Coenzyme A synthase): IAGP from ClinVar PMID:25741868
- ELN (elastin): IAGP from ClinVar PMID:10942104
- GFER (growth factor, augmenter of liver regeneration): IAGP from ClinVar PMID:25741868
- POLE (DNA polymerase epsilon, catalytic subunit): IAGP from ClinVar PMID:28492532
- KDM5B (lysine demethylase 5B): IAGP from ClinVar PMID:28492532
- GFM2 (GTP dependent ribosome recycling factor mitochondrial GFM2): IAGP from ClinVar; IAGP from ClinVar PMID:28492532
- STK11 (serine/threonine kinase 11): IAGP from ClinVar PMID:25741868
- NLRP12 (NLR family pyrin domain containing 12): IAGP from ClinVar PMID:28492532
- HEXA (hexosaminidase subunit alpha): IAGP from ClinVar PMID:10083731
- SPG11 (SPG11 vesicle trafficking associated, spatacsin): IAGP from ClinVar PMID:25741868
- NTHL1 (nth like DNA glycosylase 1): IAGP from ClinVar PMID:25741868
- KIT (KIT proto-oncogene, receptor tyrosine kinase): IAGP from ClinVar PMID:25741868
- TBX1 (T-box transcription factor 1): IAGP from ClinVar PMID:28492532
- CHEK2 (checkpoint kinase 2): IAGP from ClinVar PMID:10617473
- PLOD3 (procollagen-lysine,2-oxoglutarate 5-dioxygenase 3): IAGP from ClinVar PMID:28492532
- KCNA1 (potassium voltage-gated channel subfamily A member 1): IAGP from ClinVar PMID:28492532
- GJB2 (gap junction protein beta 2): IAGP from ClinVar PMID:10376574
- MT-TE (mitochondrially encoded tRNA glutamic acid): IAGP from ClinVar PMID:28027978
- CEP152 (centrosomal protein 152): IAGP from ClinVar PMID:18414213
- MT-RNR1 (mitochondrially encoded 12S RNA): IAGP from ClinVar PMID:24033266; IAGP from ClinVar PMID:25741868
- FASLG (Fas ligand): IAGP from ClinVar PMID:28492532
- ZNF469 (zinc finger protein 469): IAGP from ClinVar; IAGP from ClinVar PMID:28492532
- PCCB (propionyl-CoA carboxylase subunit beta): IAGP from ClinVar PMID:28492532
- COL1A2 (collagen type I alpha 2 chain): IAGP from ClinVar PMID:12362985

Genes annotated directly: IAGP from ClinVar (17):
- ASH1L (ASH1 like histone lysine methyltransferase)
- ATP2B1 (ATPase plasma membrane Ca2+ transporting 1)
- CHD8 (chromodomain helicase DNA binding protein 8)
- DHX29 (DExH-box helicase 29)
- EMILIN1 (elastin microfibril interfacer 1)
- HNRNPU (heterogeneous nuclear ribonucleoprotein U)
- HSPB1 (heat shock protein family B (small) member 1)
- LRP5 (LDL receptor related protein 5)
- LTBP4 (latent transforming growth factor beta binding protein 4)
- MATR3 (matrin 3)
- MT-ND4 (mitochondrially encoded NADH dehydrogenase 4)
- NPRL3 (NPR3 like, GATOR1 complex subunit)
- PC (pyruvate carboxylase)
- PNPLA3 (patatin like domain 3, 1-acylglycerol-3-phosphate O-acyltransferase)
- PRKG1 (protein kinase cGMP-dependent 1)
- STAG1 (STAG1 cohesin complex component)
- TCF4 (transcription factor 4)

Further genes annotated to more specific terms (49):
- AGL (amylo-alpha-1,6-glucosidase and 4-alpha-glucanotransferase)
- USH1C (USH1 protein network component harmonin)
- MANBA (mannosidase beta)
- PTPN22 (protein tyrosine phosphatase non-receptor type 22)
- OTOGL (otogelin like)
- SPAG17 (sperm associated antigen 17)
- LRP4 (LDL receptor related protein 4)
- ADGRV1 (adhesion G protein-coupled receptor V1)
- CPAP (centrosome assembly and centriole elongation protein)
- CAD (carbamoyl-phosphate synthetase 2, aspartate transcarbamylase, and dihydroorotase)
- ARHGEF28 (Rho guanine nucleotide exchange factor 28)
- CACNA1D (calcium voltage-gated channel subunit alpha1 D)
- OTOP2 (otopetrin 2)
- MTHFR (methylenetetrahydrofolate reductase)
- HLA-DRB1 (major histocompatibility complex, class II, DR beta 1)
- SYNJ2 (synaptojanin 2)
- TENM3 (teneurin transmembrane protein 3)
- MYO1C (myosin IC)
- PTPN13 (protein tyrosine phosphatase non-receptor type 13)
- MPDZ (multiple PDZ domain crumbs cell polarity complex component)
- CDH23 (cadherin related 23)
- MYH3 (myosin heavy chain 3)
- TNFRSF1B (TNF receptor superfamily member 1B)
- EPHA2 (EPH receptor A2)
- MYO6 (myosin VI)
- KIF1B (kinesin family member 1B)
- COL11A1 (collagen type XI alpha 1 chain)
- COL4A4 (collagen type IV alpha 4 chain)
- ACAN (aggrecan)
- FTO (FTO alpha-ketoglutarate dependent dioxygenase)
- FAS (Fas cell surface death receptor)
- RABL6 (RAB, member RAS oncogene family like 6)
- LYST (lysosomal trafficking regulator)
- CLEC16A (C-type lectin domain containing 16A)
- THADA (THADA armadillo repeat containing)
- TIMCC (TIM double twin CX3C motif chaperone)
- LRBA (LPS responsive beige-like anchor protein)
- HSPA1A (heat shock protein family A (Hsp70) member 1A)
- EPS8L2 (EPS8 signaling adaptor L2)
- MYH14 (myosin heavy chain 14)
- DTNA (dystrobrevin alpha)
- AQP4 (aquaporin 4)
- TRIOBP (TRIO and F-actin binding protein)
- FSCN2 (fascin actin-bundling protein 2, retinal)
- TNC (tenascin C)
- MYBBP1A (MYB binding protein 1a)
- HLA-B (major histocompatibility complex, class I, B)
- SHROOM2 (shroom family member 2)
- TLR9 (toll like receptor 9)
